thrombospondin receptor activity (GO:0070053)
Mus musculus, miEAA, GO Annotations indirect mature

microRNAs (10):
mmu-miR-124-3p, mmu-miR-201-5p, mmu-miR-29a-3p, mmu-miR-3074-1-3p, mmu-miR-343, mmu-miR-3473c, mmu-miR-34b-5p, mmu-miR-669a-3-3p, mmu-miR-669a-3p, mmu-miR-669o-3p
